# AT3G17100

Organism: Arabidopsis thaliana
Source: AGRIS AtRegNet

Confirmed direct targets, PMID 25533953 (1):
- PGSIP3 (plant glycogenin-like starch initiation protein 3)
